Cell type: Exc L5-6 FEZF2 CFTR, allen brain
Species: Homo sapiens
Database: Human Reference Atlas ASCT+B tables
Located in: Primary motor cortex
Organ: allen brain
References: Bakken, Trygve E et al. 2021. “Comparative Cellular Analysis of Motor Cortex in Human, Marmoset and Mouse.” Nature 598 (7879): 111–19. https://doi.org/10.1038/s41586-021-03465-8.; https://doi.org/10.1038/s41586-021-03465-8

Gene markers (3):
- LOC105374392 (uncharacterized LOC105374392)
- NR4A2 (nuclear receptor subfamily 4 group A member 2)
- SEMA3D (semaphorin 3D)
